Organism: Homo sapiens
Source: TISSUES (Jensen lab), knowledge channel; confidence from 1 to 5
Aspect: BrendaTissueOBO

Genes annotated directly: confidence 4, UniProtKB-RC (521):
TRAF5, ARB2A, CBR1, RNASEK, ELAC2, DMAC2L, C2CD5, LONRF2, SLC35F1, ZNF211, GCLC, CEP44, PPP2R5A, RANBP10, NPTX1, ABCG4, PRKCB, PTPN7, DNAJC5, ZNF25, RAN, SMIM8, SYNPR, ZNF2, TAMM41,
TTYH2, GNE, IFI16, CPNE8, ADRA1A, CAPN15, CMKLR2, CLCN6, PTK2B, TGFB1I1, INPPL1, CHRNA7, DENND1A, KCNJ6, SHANK1, PTGS1, PORCN, MRFAP1L1, RGS4, SLITRK3, MON2, RHPN2, RPL28, PLXNB3, LHX6,
SLC16A12, MFAP3L, CAPN5, PCDH20, ZNF23, ANKS1B, MRO, RAB6B, ELMOD1, RASGRF2, PAFAH1B1, CTXN2, COPS3, GIN1, ZNF322, AHCYL2, RAB18, TRMT10B, ACES_HUMAN, HDX, MPP7, ALPL, RPRD1B, NDRG2, CREBZF,
HTR3A, TMEM130, MTNR1A, ERCC6L2, UBE2J2, CMSS1, TSC2, LDLR, SLC16A3, XPO1, KIF1C, NT5C2, NELL2, GTF2H1, VAMP7, CD47, EXD1, HAAO, RYR2, MOGS, DST, PRKCG, NPNT, TMEM223, RRN3,
RIPOR1, CTNNB1, GNA13, TCAIM, ZDBF2, ELAVL3, CNR1, ANO3, KLK8, MYLK, ENKUR, INTS3, BLTP1, GARS1, NOVA1, PGPEP1, SLC1A4, GEN1, ALDH18A1, ENC1, FBXL4, CHD6, BMPER, ZNF540, ECPAS,
PNMA5, IL13RA1, CACNB1, CARNS1, CYP26B1, H3BMM0_HUMAN, PDE2A, EML4, LGALS8, PSMD9, UBAP1, GNA12, TRAFD1, BRF1, NTRK2, HCFC2, ERBB3, MAPK10, CRHBP, RBM24, SLC39A14, TMTC1, CGN, TNK2, PHKA2,
MLC1, ASPH, ARL8B, RHOBTB3, DNAAF5, AIFM2, KCNJ4, GRIK4, KCNJ13, XPC, FLRT1, ATRNL1, FOLH1, ATG2A, CKMT1A, NPY2R, ANK3, SLC7A8, ATXN2L, SPOCK1, NUAK1, SLC6A17, AGTPBP1, ZC3H6, ZBTB18,
DPP6, CNIH4, PCYT1B, CREG2, PPIL2, PLAAT3, PITPNM3, MTREX, ADORA1, ENY2, ITPKB, H2BC11, NCEH1, SCNN1D, HTR4, ABCG2, SLC9D1, COX7A2, LARP6, CHRFAM7A, HM13, PRKCZ, SEC31A, FGF12, CPED1,
CCNO, DENND5A, HLF, SGK1, ADRA1D, ZNF569, AKAP7, FBXW11, THRA, PTPN5, R3HDM1, IMPA1, HS6ST1, ARMC6, MECR, SLC4A2, ARAP3, KCNAB2, ABHD13, MEIS3, KLK11, ADCYAP1R1, ADIPOR2, GSN, PACS2,
ING5, FABP3, MMGT1, ERMP1, PCDH10, SLC4A3, C1QTNF9, AKAP13, AP3B2, APP, KCNAB1, PRKCD, EXD2, LRPPRC, CHML, NUP153, ACOT7, KLHDC1, MYH11, GRAMD2A, ATP6V0A1, ASB8, TPD52, BCKDHB, RHOB,
KLF3, NR1D2, HMGN3, CISD3, SLITRK1, FBXL5, CLSTN1, KIF5A, LPAR1, PKD1L2, STT3A, TMX1, TPRG1L, ZNF346, SLCO4A1, CACNA1C, PPIL4, MXI1, SERPINA3, EEF1A2, ME3, ABR, SNAP25, HPCA, EZH1,
GPR61, PCP4, LRRC4C, ITGA3, NISCH, TBC1D1, MRAS, ADH4, CTNNA2, LHFPL1, SEC23A, DTNA, COX4I1, CHRNA4, ID2, DRC1, NDUFAF4, PHYHD1, DPP10, SATB1, BACC1, NDOR1, ENTREP3, N4BP3, FAM169A,
PKN1, FAM107B, TPGS2, MBP, MB21D2, DCLK1, FRMPD2, YWHAZ, SLC13A3, EIF5A, SERPINE2, AMIGO1, CDK18, STYK1, ZDHHC8, CES4A, CRHR1, MAP7, F8, CLDND1, D2HGDH, TMEM144, GPT2, CNNM1, PDE8A,
UPRT, SH3TC2, PCDH17, RAPGEF4, CBFA2T2, CYP7B1, C1QTNF8, SDCCAG8, FAM20B, SORD, SLC35F3, INTU, NOS3, ARPP21, CDC42, ZNF41, NFKB1, SKAP2, P4HTM, PDE4B, HOGA1, TBCEL, ELOA, KCNN2, LDLRAD2,
CD55, SYNDIG1, NPAT, MSTO1, PLXNA4, KCNIP4, ADD1, DDI2, LRRC49, ARID4B, HERC6, CACNA1E, KDM2B, SULT4A1, GRIA1, RASSF8, MRPL50, TPM1, ARHGAP33, SLC6A7, ATG14, NMRK1, OLIG2, BMP8B, ELP1,
GALNT2, RAB26, FAXDC2, SCRN1, SOD2, FLII, ARG2, SRD5A1, CNOT12, ARHGEF9, SMARCE1, LPIN1, NRG1, FAIM2, CHN1, SEMA5B, AP3S2, ZFP62, CTNNA1, WSB2, SYT1, SEPTIN4, OR7A5, KLHL21, CDK5R2,
PIP4K2A, NPY5R, KL, PIP5K1A, ACVR2A, TIMM9, TSSK1B, TMEM273, HTR2C, GALR2, ZMYND8, DMTN, PIRT, PEX1, HOMER1, TOR1A, CMTM8, BBS10, GSTK1, SIAH3, GRIA3, CKMT1B, FIP1L1, AARSD1, ARHGEF3,
C1QTNF9B, UBA6, LARS1, ACP1, RPE65, PRMT6, RNPS1, SLC6A8, PARG, GRIK5, CDKL2, SH2D5, ENTPD5, PSD4, RAB40B, KIF16B, SUCLG2, ACAP3, CDH1, OLFM3, ZNF48, RPH3A, GABBR2, GRIN1, MCF2L,
PHF14, EFS, PPP2R5C, PHACTR1, TEPSIN, HBS1L, FLYWCH1, ADORA2A, PTGES3L-AARSD1, ELP5, SULT1A1, PHACTR3, ID3, NDUFS1, RANBP2, ABTB3, MYBPC1, ORC4, SPAG16, EYA3, KCNH2, AKAP6, CACNB4, ARNT2, MYRIP,
VPS45, CASQ2, TMEM158, TLR4, NDRG4, DDX3X, ELP3, ELK1, CLTA, JADE1, RDX, CHMP5, GLRB, TCF4, ACLY, PDE6B, NEK6, FGD6, NT5M, SGIP1, MPP2, USP54, ALDH7A1, PEG3, GPR17,
ZNF133, HERC3, BAIAP3, RIC3, ZNF212, BTN3A1, FRS2, ZFP90, UBE2W, DGCR6L, SPIN1, ZNF708, ALDH4A1, PRRG1, PALM2AKAP2, UCK1, HSDL2, BRK1, EVA1C, KCNT1, OSBPL8

Term: hippocampus
A curved elongated ridge that extends over the floor of the descending horn of each lateral ventricle of the brain and consists of gray matter covered on the ventricular surface with white matter; The hippocampus is a part of the temporal lobe, which has a well established role in learning, memory and emotion.
Identifier: BTO:0000601
Parent terms: part of limbic system; part of temporal lobe
